# PMC6759650 F5

Organism: Homo sapiens
Source: Enrichr library PFOCR Pathways 2023
Set type: genes read from a pathway figure of a published paper
Resource: https://pfocr.wikipathways.org/

Genes (31):
- CCN5 (cellular communication network factor 5)
- ZFP703
- KRT19 (keratin 19)
- SHANK2 (SH3 and multiple ankyrin repeat domains 2)
- TFAP2C (transcription factor AP-2 gamma)
- CELSR2 (cadherin EGF LAG seven-pass G-type receptor 2)
- GPAM (glycerol-3-phosphate acyltransferase, mitochondrial)
- PKIB (cAMP-dependent protein kinase inhibitor beta)
- TMT1A (thiol methyltransferase 1A)
- COBL (cordon-bleu WH2 repeat protein)
- KRT18 (keratin 18)
- SCUBE2 (signal peptide, CUB domain and EGF like domain containing 2)
- HMGN1 (high mobility group nucleosome binding domain 1)
- SLC7A2 (solute carrier family 7 member 2)
- ATAD2 (ATPase family AAA domain containing 2)
- TSKU (tsukushi, small leucine rich proteoglycan)
- TFF1 (trefoil factor 1)
- PRR15L (proline rich 15 like)
- FKBP4 (FKBP prolyl isomerase 4)
- FOXA1 (forkhead box A1)
- CENPU (centromere protein U)
- CITED1 (Cbp/p300 interacting transactivator with ED-rich tail 1)
- ZNF703 (zinc finger protein 703)
- UBE2T (ubiquitin conjugating enzyme E2 T)
- EEIG1 (estrogen-induced osteoclastogenesis regulator 1)
- FMN1 (formin 1)
- RET (ret proto-oncogene)
- ESR1 (estrogen receptor 1)
- TTC9 (tetratricopeptide repeat domain 9)
- XBP1 (X-box binding protein 1)
- GREB1 (growth regulating estrogen receptor binding 1)

Study: PMC6759650
